Organism: Homo sapiens
Source: miEAA, miRWalk GO mature

microRNAs (38):
hsa-let-7a-5p, hsa-let-7e-5p, hsa-miR-101-3p, hsa-miR-10a-5p, hsa-miR-1301-3p, hsa-miR-141-3p, hsa-miR-149-5p, hsa-miR-155-5p, hsa-miR-15a-5p, hsa-miR-16-5p, hsa-miR-17-5p, hsa-miR-192-5p, hsa-miR-193b-3p, hsa-miR-195-5p, hsa-miR-21-5p, hsa-miR-215-5p, hsa-miR-218-5p, hsa-miR-222-3p, hsa-miR-24-3p, hsa-miR-26a-5p, hsa-miR-26b-5p, hsa-miR-29a-3p, hsa-miR-29c-3p, hsa-miR-30a-5p, hsa-miR-331-3p,
hsa-miR-335-5p, hsa-miR-342-3p, hsa-miR-34a-5p, hsa-miR-375-3p, hsa-miR-378a-3p, hsa-miR-423-3p, hsa-miR-589-3p, hsa-miR-615-3p, hsa-miR-633, hsa-miR-641, hsa-miR-744-5p, hsa-miR-9-5p, hsa-miR-93-5p

microRNA set: GO0007184 smad protein import into nucleus
